Organism: Homo sapiens
Source: miEAA, miRTarBase mature

microRNAs (22):
hsa-miR-106b-3p, hsa-miR-1229-3p, hsa-miR-125b-5p, hsa-miR-1260b, hsa-miR-15b-5p, hsa-miR-21-5p, hsa-miR-23b-3p, hsa-miR-30c-5p, hsa-miR-328-3p, hsa-miR-450a-5p, hsa-miR-484, hsa-miR-500b-3p, hsa-miR-503-5p, hsa-miR-5571-5p, hsa-miR-590-3p, hsa-miR-615-3p, hsa-miR-649, hsa-miR-6511a-3p, hsa-miR-6511b-3p, hsa-miR-6784-3p, hsa-miR-6862-3p, hsa-miR-877-3p

microRNA set: HNRNPK
